Organism: Homo sapiens
Source: Harmonizome dataset GO Biological Process Annotations 2015
Set type: biological process

Genes (27):
ADD1, ANXA7, AQP1, AQP10, AQP2, AQP3, AQP4, AQP5, AQP6, AQP7, AQP8, AQP9, CLCN3, CLCN6, CLNS1A, E2F4, KCNMA1, KCNN4, LRRC8A, MIP, P2RX7, SHANK3, SLC12A2, SLC12A4, SLC12A7,
SLC6A12, TRPV4

Set: cell volume homeostasis
Any process involved in maintaining the steady state of a cell's volume. The cell's volume refers to the three-dimensional space occupied by a cell. (Gene Ontology, GO_0006884)
Link: http://amigo.geneontology.org/amigo/term/GO:0006884
